BIOCARTA_NOTCH_PATHWAY
Mus musculus, MSigDB 2026.2.Mm, BioCarta pathways

Proteolysis and Signaling Pathway of Notch

Members (6):
Adam17, Dll1, Furin, Notch1, Psen1, Rbpj
